Gene list: BMPER
Species: Homo sapiens
Database: Harmonizome dataset Pathway Commons Protein-Protein Interactions
Description: BMP binding endothelial regulator. This gene encodes a secreted protein that interacts with, and inhibits bone morphogenetic protein (BMP) function. It has been shown to inhibit BMP2- and BMP4-dependent osteoblast differentiation and BMP-dependent differentiation of the chondrogenic cells. Mutations in this gene are associated with a lethal skeletal disorder, diaphanospondylodysostosis. [provided by RefSeq, Dec 2011] (NCBI Entrez Gene Database, 168667)
Link: http://www.ncbi.nlm.nih.gov/gene/168667
Set type: interacting protein
Association: protein-protein associations from low-throughput or high-throughput protein-protein interaction data
Measurement: association by data aggregation

Genes (3):
- BMP2 (bone morphogenetic protein 2)
- BMP4 (bone morphogenetic protein 4)
- BMP6 (bone morphogenetic protein 6)
